GATOR1 complex
Candidozyma auris, Gene Ontology annotations

A GTPase-activating protein (GAP) complex that regulates TORC1 signaling by interacting with the Rag GTPase. In human, the GATOR1 complex consists of DEPDC5, NPRL2, and NPRL3. In S. cerevisiae, this complex is referred to as SEACIT and contains the Iml1p, Npr2p, and Npr3p proteins.

Identifier: GO:1990130
Synonyms: IML1 complex; SEACIT complex
Parent terms: is a protein-containing complex; part of Seh1-associated complex
Aspect: cellular component
Evidence codes: IEA electronic annotation

Genes annotated directly (1):
- B9J08_004246: part of, IEA
